# COPI Mediated Transport

Organism: Homo sapiens
Source: Harmonizome dataset Reactome Pathways
Set type: pathway
Association: protein-pathway associations from curated pathways
Measurement: association by literature curation

Genes (10):
- COPE (coat protein complex I subunit epsilon)
- COPA (coat protein complex I subunit alpha)
- ARCN1 (archain 1 coat protein complex I subunit delta)
- ARF1 (ARF GTPase 1)
- COPB2 (coat protein complex I subunit beta 2)
- COPB1 (coat protein complex I subunit beta 1)
- COPZ1 (coat protein complex I subunit zeta 1)
- COPG1 (coat protein complex I subunit gamma 1)
- ARFGAP1 (ARF GTPase activating protein 1)
- GBF1 (golgi brefeldin A resistant guanine nucleotide exchange factor 1)
